Organism: Sus scrofa
Source: Gene Ontology annotations
Aspect: molecular function
Evidence codes: IEA electronic annotation

Genes annotated directly: enables, IEA (11):
- GABRA5 (gamma-aminobutyric acid type A receptor subunit alpha5)
- GABRB1 (gamma-aminobutyric acid type A receptor subunit beta1)
- GABRR1 (gamma-aminobutyric acid type A receptor subunit rho1)
- GLRA1 (glycine receptor alpha 1)
- GRIA4 (glutamate ionotropic receptor AMPA type subunit 4)
- GRIK2 (glutamate ionotropic receptor kainate type subunit 2)
- GRIK3 (glutamate ionotropic receptor kainate type subunit 3)
- GRIK5 (glutamate ionotropic receptor kainate type subunit 5)
- GRIN2B (glutamate ionotropic receptor NMDA type subunit 2B)
- GRIN3B (glutamate ionotropic receptor NMDA type subunit 3B)
- HTR3A (5-hydroxytryptamine receptor 3A)

GO term: ligand-gated monoatomic ion channel activity involved in regulation of presynaptic membrane potential
Any ligand-gated ion channel activity, occurring in the presynaptic membrane, that is involved in regulation of presynaptic membrane potential.
Identifier: GO:0099507
Synonyms: ligand gated ion channel activity involved in regulation of presynaptic membrane potential; ligand-dependent ion channel activity involved in regulation of pre-synaptic membrane potential; ligand-dependent ion channel activity involved in regulation of presynaptic membrane potential; ligand-gated ion channel activity involved in regulation of pre-synaptic membrane potential
Parent terms: is a ligand-gated monoatomic ion channel activity
